Organism: Mus musculus
Source: MSigDB 2026.2.Mm, Mammalian Phenotype Ontology

Members (11):
Plxna2, Ephb2, Trp73, Kcnj6, Chl1, Plxna4, Ephb1, St8sia2, Sema6b, Nrp2, Sema6a

Set: MP_ABNORMAL_HIPPOCAMPAL_MOSSY_FIBER_INNERVATION_PATTERN
any anomaly in the extension and projection of hippocampal mossy fibers to specific lamina of the hippocampus
Exact source: MP:0014746
